Organism: Mus musculus
Source: MSigDB 2026.2.Mm, Mammalian Phenotype Ontology

Members (46):
Tmprss6, Tle4, Ifng, Hcfc2, Tbk1, Gimap6, Dph6, Nub1, Ltbr, Pdgfc, Ubd, Stk26, Rhobtb1, Sms, Bach2, Rhoh, Arhgef1, Hhat, Spns2, Chd7, Cxcr2, Ccr5, Itgb2, Psmb11, Themis,
Spred1, Socs1, Ccr4, Mettl6, Sesn1, Stat1, Gmds, Pdgfra, Tppp3, Sik3, Pax5, Bahd1, Adrb3, Pip4p1, Pepd, Fam3a, Cog6, Nfil3, Prkab1, Card11, Arpc1b

Gene list: MP_INCREASED_NK_T_CELL_NUMBER
greater number of the distinct lineage of T cells expressing natural killer cell markers and having T cell receptors characterized by the usage of a restricted repertoire of variable region gene segments
Exact source: MP:0008039
